# mitochondrial tRNA pseudouridine(27/28) synthase activity

Organism: Canis lupus familiaris
Source: Gene Ontology annotations
Aspect: molecular function
Evidence codes: IEA electronic annotation

Catalysis of the reaction: uridine(27/28) in mitochondrial tRNA = pseudouridine(27/28) in mitochondrial tRNA.

Genes annotated directly (1):
- PUS1 (pseudouridine synthase 1): enables, IEA

Identifier: GO:0160153
Parent terms: is a tRNA pseudouridine synthase activity
